Organism: Homo sapiens
Source: Human Protein Atlas

Genes (293):
PRRC2C MAPKAPK2 PIGM ISG20L2 SLC50A1 DESI2 POGK ARL8A SCNM1 PIAS3 UTP25 TFB2M FIRRM ZNF669 PMF1-BGLAP SETDB1 INTS3 PFDN2 GUK1 PSMB4 UBE2E2 CLK2 MEF2D POLR3C POU2F1
TAF5L ARV1 SCCPDH UHMK1 CCT3 UBE2T NVL SMG5 IBA57 ARF1 CENPL VAMP4 PRDX6 PYCR2 ALDH9A1 FLAD1 ARID4B TSNAX C1orf35 USP21 ODR4 SLC25A44 NCSTN TDRKH ETV3
DENND4B TOR1AIP1 DUSP12 TMOD4 DDX59 NUDT17 DHX9 UCHL5 BCL9 SCYL3 LAMTOR2 PMVK BROX ZBTB37 TOMM20 ZNF124 PRCC LYSMD1 CERS2 ADSS2 ECHDC2 NBPF19 GABPB2 ACBD3 GORAB
GNPAT TARS2 GATAD2B SNAPIN RBM34 GPATCH4 PIGC GPATCH2 DCAF8 IPO9 TOR1AIP2 DAP3 PRKAB2 FBXO28 MRPL24 METTL18 RUSC1 PYGO2 RABIF POGZ RAB3GAP2 DPM3 ZNF281 FSAF1 CEP350
MCL1 TIMM17A ZBTB7B CDC73 PMF1 GON4L TSACC EGLN1 FDPS UBAP2L COQ8A S100A13 CHTOP NOTCH2NLR COPA KIF14 PIP5K1A NUF2 GGCX RFX5 MTR ENSA DCST1 DARS2 LIX1L
RC3H1 COG2 FH KLHL12 ATF6 KCTD3 TADA1 NR1I3 NBPF9 ZBED6 TARBP1 SNX27 RPS6KC1 URB2 CDC42SE1 IQGAP3 DEDD USF1 UFC1 HAX1 NBPF15 AHCTF1 CDC42BPA BOLA1 SNAP47
KLHL20 LYPLAL1 CFAP126 NOTCH2NLC TMEM9 ENTREP3 TOMM40L NIT1 STX6 LBR OTUD7B RBM8A HDGF TMCO1 NUCKS1 ADAM15 ASH1L DTL MRPL55 ANP32E RUMY3 RCOR3 ZNF687 TATDN3 HEATR1
APH1A SDHC MSTO1 ELK4 EXOC8 NBPF10 IARS2 RRP15 GOLPH3L MDM4 PPP2R5A ZC3H11C GGPS1 RAB13 ARNT KRTCAP2 SLC39A1 NBPF20 TPM3 ASPM ACBD6 NENF TBCE TTC13 KDM5B
NOTCH2NLB NOTCH2 SFT2D2 EPRS1 POLR3GL OAZ3 CCSAP SRGAP2B ANGEL2 RAB4A CRTC2 SF3B4 PPP1R15B B3GALNT2 UCK2 MRPS14 EXO1 TP53BP2 ZNF678 TMEM183A SCAMP3 NEK2 YY1AP1 ZNF672 LTAP1
TPR NDUFS2 PRPF3 NBPF14 UBE2Q1 CACYBP JTB UBQLN4 H3-3A MTX1 RO60 TMEM81 HCN3 SDCCAG8 ADIPOR1 GLRX2 CHD1L RNF115 PI4KB NBPF12 NTPCR RPRD2 C1orf56 KHDC4 COP1
PEX19 NBPF11 BLZF1 NUP133 TIPRL TRIM11 VPS72 GPHRB INTS7 PRUNE1 SRP9 MRPS21 ADAR GPHRA CKS1B CAMSAP2 PSMD4 PACC1 METTL25B CHML GBA1 JMJD4 MPZL1 VPS45 SMG7
WDR26 MRPL9 CENPF NOTCH2NLA RNPEP DEGS1 FAM20B ILF2 SPRTN RUMY1 RBBP5 ZNF496 NSL1 TRMT1L PEX11B LIN9 RUMY4 METTL13

Gene class: Cell line expression cluster 45: Non-specific - Nuclear processes
